Set: TG(18:4(6Z,9Z,12Z,15Z)/22:2(13Z,16Z)/20:4(8Z,11Z,14Z,17Z))
Species: Homo sapiens
Database: Harmonizome dataset HMDB Metabolites of Enzymes
Link: http://www.hmdb.ca/metabolites/HMDB55478
Set type: metabolite
Association: protein-metabolite associations by manual literature curation
Measurement: association by literature curation

Genes (34):
APOA1 APOA4 APOA5 APOB APOC3 APOE CD36 CEL CES1 CETP CPT1A CPT1B CPT2 DGAT1 DGAT2 LIPA LIPC LIPE LIPF LIPG LPL MGLL MOGAT1 MOGAT2 MOGAT3
MTTP P4HB PLB1 PNLIP PNLIPRP1 PNLIPRP2 PNPLA3 PNPLA4 SLC27A1
